positive regulation of DNA-templated DNA replication initiation
Escherichia coli K-12, Gene Ontology annotations

Any process that activates or increases the frequency, rate or extent of initiation of DNA-dependent DNA replication.

Identifier: GO:0032298
Synonyms: positive regulation of DNA-dependent DNA replication initiation; up regulation of DNA replication initiation; up-regulation of DNA replication initiation; upregulation of DNA replication initiation
Parent terms: is a regulation of DNA-templated DNA replication initiation; is a positive regulation of DNA-templated DNA replication
Regulates: positively regulates DNA replication initiation
Aspect: biological process
Evidence codes: IBA biological aspect of ancestor; IDA direct assay; IMP mutant phenotype

Genes annotated directly (3):
- diaA (DnaA initiator-associating protein DiaA): acts upstream of or within, IMP PMID:15326179; IDA PMID:17699754 | involved in, IDA PMID:19632993; IBA
- dnaA (chromosomal replication initiator protein DnaA): involved in, IDA PMID:19632993
- holC (DNA polymerase III subunit chi): acts upstream of or within, IDA PMID:9989506 | involved in, IBA

Complexes and other annotated entities (1):
- dnaA-diaA complex: involved in, IDA PMID:19632993
